# histone H3T6 kinase activity

Organism: Macaca mulatta
Source: Gene Ontology annotations
Aspect: molecular function
Evidence codes: IEA electronic annotation

Catalysis of the reaction: histone H3-threonine (position 6) + ATP = histone H3-phosphothreonine (position 6) + ADP. This reaction is the addition of a phosphate group to the threonine residue at position 6 of histone H3.

Genes annotated directly (2):
- PRKCB (protein kinase C beta): enables, IEA
- PRKCA (protein kinase C alpha): enables, IEA

Identifier: GO:0035403
Synonyms: histone H3-T6 kinase activity; histone kinase activity (H3-T6 specific); histone threonine kinase activity (H3-T6 specific); histone-threonine kinase activity (H3-T6 specific)
Parent terms: is a protein serine/threonine kinase activity; is a histone H3 kinase activity
